Organism: Canis lupus familiaris
Source: Gene Ontology annotations
Aspect: biological process
Evidence codes: IBA biological aspect of ancestor; IEA electronic annotation

Genes annotated directly: involved in, IEA (34):
STUB1, RNF168, TRIM3, TRIM27, PELI3, LOC102153893, UBE2E3, HECTD1, UBE2B, PELI2, PRPF19, ARIH2, SKP2, TRIM65, MAGEL2, TRAF3IP2, RNF5, MARCHF5, TRIM32, ZFP91, TRAF2, HLTF, UBE2G1, CBL, WWP2,
PELI1, BFAR, ITCH, PRKN, TRIM22, UBE2S, UBE2T, RNF39, TRIM21

Genes annotated directly: involved in, IBA (11):
- LOC111094434 (ubiquitin-conjugating enzyme E2 N-like)
- LOC609637 (ubiquitin-conjugating enzyme E2 N-like)
- A0A8I3Q523
- AKTIP (AKT interacting protein)
- LOC476784 (ubiquitin-conjugating enzyme E2 N-like)
- LOC119868036 (ubiquitin-conjugating enzyme E2 variant 2)
- LOC607889 (ubiquitin-conjugating enzyme E2 N-like)
- LOC119863875 (ubiquitin-conjugating enzyme E2 N-like)
- A0A8I3PGB2
- LOC607817 (ubiquitin-conjugating enzyme E2 N-like)
- A0A8I3PP13

Genes annotated directly: involved in, IBA; IEA (4):
- UBE2E2 (ubiquitin conjugating enzyme E2 E2)
- UBE2V1 (ubiquitin conjugating enzyme E2 V1)
- RNF186 (ring finger protein 186)
- LOC119877539 (ubiquitin-conjugating enzyme E2 N)

GO term: protein K63-linked ubiquitination
A protein ubiquitination process in which a polymer of ubiquitin, formed by linkages between lysine residues at position 63 of the ubiquitin monomers, is added to a protein. K63-linked ubiquitination does not target the substrate protein for degradation, but is involved in several pathways, notably as a signal to promote error-free DNA postreplication repair.
Identifier: GO:0070534
Synonyms: protein K63-linked polyubiquitination
Parent terms: is a protein polyubiquitination
